microRNA set: Htr1f
Species: Mus musculus
Database: miEAA, miRTarBase mature

microRNAs (10):
mmu-miR-466e-5p mmu-miR-297a-5p mmu-miR-5098 mmu-miR-511-3p mmu-miR-466a-5p mmu-miR-1198-5p mmu-miR-1187 mmu-miR-297c-5p mmu-miR-466p-5p mmu-miR-297b-5p
